GO term: laminin-423 trimer
Species: Gallus gallus
Database: Gene Ontology annotations
Description: A laminin complex composed of alpha4, beta2 and gamma3 polypeptide chains.
Identifier: GO:1990338
Synonyms: laminin-14 complex; laminin-423
Parent terms: is a laminin trimer
Aspect: cellular component
Evidence codes: IEA electronic annotation

Genes annotated directly (1):
- LAMA4 (laminin subunit alpha 4): part of, IEA
